UNC5C
Homo sapiens, Harmonizome dataset Pathway Commons Protein-Protein Interactions

unc-5 homolog C (C. elegans). This gene product belongs to the UNC-5 family of netrin receptors. Netrins are secreted proteins that direct axon extension and cell migration during neural development. They are bifunctional proteins that act as attractants for some cell types and as repellents for others, and these opposite actions are thought to be mediated by two classes of receptors. The UNC-5 family of receptors mediate the repellent response to netrin; they are transmembrane proteins containing 2 immunoglobulin (Ig)-like domains and 2 type I thrombospondin motifs in the extracellular region. [provided by RefSeq, Jul 2008] (NCBI Entrez Gene Database, 8633)

Link: http://www.ncbi.nlm.nih.gov/gene/8633
Set type: interacting protein
Association: protein-protein associations from low-throughput or high-throughput protein-protein interaction data
Measurement: association by data aggregation

Genes (7):
- CDC42 (cell division cycle 42)
- DAPK1 (death associated protein kinase 1)
- NPM1 (nucleophosmin 1)
- NTN1 (netrin 1)
- RAC1 (Rac family small GTPase 1)
- RAC2 (Rac family small GTPase 2)
- RHOU (ras homolog family member U)
